Myotis myotis: curated Gene Ontology annotations
Source: UniProt-GOA
Evidence codes: ISS sequence or structural similarity

mitochondrial inner membrane (cellular component, GO:0005743)
- MT-CYB (Cytochrome b): located in, ISS
